Organism: Homo sapiens
Source: Enrichr library Virus-Host PPI P-HIPSTer 2020
Set type: human proteins that interact, or are predicted to interact, with a virus or viral protein
Resource: http://phipster.org/

Genes (20):
- CLPB (ClpB family mitochondrial disaggregase)
- STAT1 (signal transducer and activator of transcription 1)
- GRB2 (growth factor receptor bound protein 2)
- YWHAE (tyrosine 3-monooxygenase/tryptophan 5-monooxygenase activation protein epsilon)
- SFN (stratifin)
- STAT3 (signal transducer and activator of transcription 3)
- ACBD7 (acyl-CoA binding domain containing 7)
- YWHAQ (tyrosine 3-monooxygenase/tryptophan 5-monooxygenase activation protein theta)
- YWHAB (tyrosine 3-monooxygenase/tryptophan 5-monooxygenase activation protein beta)
- YWHAH (tyrosine 3-monooxygenase/tryptophan 5-monooxygenase activation protein eta)
- BAG3 (BAG cochaperone 3)
- PKM (pyruvate kinase M1/2)
- DYNC1H1 (dynein cytoplasmic 1 heavy chain 1)
- CBX5 (chromobox 5)
- SRC (SRC proto-oncogene, non-receptor tyrosine kinase)
- YWHAZ (tyrosine 3-monooxygenase/tryptophan 5-monooxygenase activation protein zeta)
- SIRT1 (sirtuin 1)
- VCP (valosin containing protein)
- YWHAG (tyrosine 3-monooxygenase/tryptophan 5-monooxygenase activation protein gamma)
- TK1 (thymidine kinase 1)

Gene list: Norovirus Hu/GII.2/HS255/2011/USA NTPase (gene: POL)
